polyamine biosynthetic process
Escherichia coli K-12, Gene Ontology annotations

The chemical reactions and pathways resulting in the formation of polyamines, any organic compound containing two or more amino groups.

Identifier: GO:0006596
Synonyms: polyamine anabolism; polyamine biosynthesis; polyamine formation; polyamine synthesis
Parent terms: is a polyamine metabolic process; is a biogenic amine biosynthetic process
Child terms with annotated genes: spermidine biosynthetic process (5); putrescine biosynthetic process (2)
Aspect: biological process
Evidence codes: IEA electronic annotation

Genes annotated directly (2):
- speE (spermidine synthase): involved in, IEA
- speD (S-adenosylmethionine decarboxylase proenzyme): involved in, IEA

Further genes annotated to more specific terms (3):
speA speB speC
